GOBP_AXONAL_TRANSPORT
Mus musculus, MSigDB 2026.2.Mm, GO biological process

axonal transport

Exact source: GO:0098930

Members (78):
- Trim46 (tripartite motif-containing 46)
- Rab21 (RAB21, member RAS oncogene family)
- Arl8a (ADP-ribosylation factor-like 8A)
- Tmem230 (transmembrane protein 230)
- Pafah1b1 (platelet-activating factor acetylhydrolase, isoform 1b, subunit 1)
- Hsbp1 (heat shock factor binding protein 1)
- Ap3b2 (adaptor-related protein complex 3, beta 2 subunit)
- Trak1 (trafficking protein, kinesin binding 1)
- Atg16l1 (autophagy related 16 like 1)
- Armcx6 (armadillo repeat containing, X-linked 6)
- Map2 (microtubule-associated protein 2)
- Borcs5 (BLOC-1 related complex subunit 5)
- Kif1b (kinesin family member 1B)
- Dtnbp1 (dystrobrevin binding protein 1)
- Ap3s2 (adaptor-related protein complex 3, sigma 2 subunit)
- Rab27b (RAB27B, member RAS oncogene family)
- Mapk8ip3 (mitogen-activated protein kinase 8 interacting protein 3)
- Rufy3 (RUN and FYVE domain containing 3)
- Ap3d1 (adaptor-related protein complex 3, delta 1 subunit)
- Hdac6 (histone deacetylase 6)
- Ap3m1 (adaptor-related protein complex 3, mu 1 subunit)
- Ap3s1 (adaptor-related protein complex 3, sigma 1 subunit)
- Armc10 (armadillo repeat containing 10)
- Uchl1 (ubiquitin carboxy-terminal hydrolase L1)
- Dlg2 (discs large MAGUK scaffold protein 2)
- Bloc1s5 (biogenesis of lysosomal organelles complex-1, subunit 5, muted)
- Dync1h1 (dynein cytoplasmic 1 heavy chain 1)
- Kif1c (kinesin family member 1C)
- Sod1 (superoxide dismutase 1, soluble)
- Kifc2 (kinesin family member C2)
- Bloc1s6 (biogenesis of lysosomal organelles complex-1, subunit 6, pallidin)
- Rufy4 (RUN and FYVE domain containing 4)
- Neto1 (neuropilin (NRP) and tolloid (TLL)-like 1)
- Agtpbp1 (ATP/GTP binding protein 1)
- Agbl4 (ATP/GTP binding protein-like 4)
- Kif5c (kinesin family member 5C)
- Sybu (syntabulin (syntaxin-interacting))
- Tmem108 (transmembrane protein 108)
- Snapin (SNAP-associated protein)
- Kif21a (kinesin family member 21A)
- Bloc1s2 (biogenesis of lysosomal organelles complex-1, subunit 2)
- Hspb1 (heat shock protein family B (small) member 1)
- Ank3 (ankyrin 3, epithelial)
- Bloc1s1 (biogenesis of lysosomal organelles complex-1, subunit 1)
- Hif1a (hypoxia inducible factor 1, alpha subunit)
- Ap3m2 (adaptor-related protein complex 3, mu 2 subunit)
- Arl8b (ADP-ribosylation factor-like 8B)
- Nefh (neurofilament, heavy polypeptide)
- Madd (MAP-kinase activating death domain)
- Bloc1s3 (biogenesis of lysosomal organelles complex-1, subunit 3)
- Kif3a (kinesin family member 3A)
- Cttn (cortactin)
- Armcx2 (armadillo repeat containing, X-linked 2)
- Dst (dystonin)
- Bsn (bassoon)
- Fez1 (fasciculation and elongation protein zeta 1)
- Hap1 (huntingtin-associated protein 1)
- Cnih2 (cornichon family AMPA receptor auxiliary protein 2)
- Kif5a (kinesin family member 5A)
- Nefl (neurofilament, light polypeptide)
- Actr10 (ARP10 actin-related protein 10)
- Ap3b1 (adaptor-related protein complex 3, beta 1 subunit)
- Terf2 (telomeric repeat binding factor 2)
- Mecp2 (methyl CpG binding protein 2)
- Atg5 (autophagy related 5)
- Caly (calcyon neuron-specific vesicular protein)
- Map1a (microtubule-associated protein 1 A)
- Mgarp (mitochondria localized glutamic acid rich protein)
- Spg7 (SPG7, paraplegin matrix AAA peptidase subunit)
- Ndel1 (nudE neurodevelopment protein 1 like 1)
- Armcx1 (armadillo repeat containing, X-linked 1)
- Bloc1s4 (biogenesis of lysosomal organelles complex-1, subunit 4, cappuccino)
- Kif1a (kinesin family member 1A)
- Kif5b (kinesin family member 5B)
- Spast (spastin)
- Map6 (microtubule-associated protein 6)
- Kif2a (kinesin family member 2A)
- Armcx3 (armadillo repeat containing, X-linked 3)
